Organism: Homo sapiens
Source: miEAA, miRTarBase mature

microRNAs (3):
hsa-miR-10a-5p, hsa-miR-128-3p, hsa-miR-196b-5p

microRNA set: AJUBA
